Organism: Homo sapiens
Source: Harmonizome dataset GO Biological Process Annotations
Set type: biological process
Association: gene-biological process associations from curated gene annotations
Measurement: association by literature curation

Genes (40):
- BCL3 (BCL3 transcription coactivator)
- BMP7 (bone morphogenetic protein 7)
- C1QTNF3 (C1q and TNF related 3)
- CCDC22 (CCC complex scaffolding subunit CCDC22)
- CCL19 (C-C motif chemokine ligand 19)
- CD27 (CD27 molecule)
- CYLD (CYLD lysine 63 deubiquitinase)
- EDA (ectodysplasin A)
- EDAR (ectodysplasin A receptor)
- FAF1 (Fas associated factor 1)
- FBXW11 (F-box and WD repeat domain containing 11)
- G3BP2 (G3BP stress granule assembly factor 2)
- GREM1 (gremlin 1, DAN family BMP antagonist)
- IL10 (interleukin 10)
- IL12B (interleukin 12B)
- IL18 (interleukin 18)
- IL18R1 (interleukin 18 receptor 1)
- IL1B (interleukin 1 beta)
- IL23A (interleukin 23 subunit alpha)
- LITAF (lipopolysaccharide induced TNF factor)
- NFKBIA (NFKB inhibitor alpha)
- NLRP12 (NLR family pyrin domain containing 12)
- NLRP3 (NLR family pyrin domain containing 3)
- PPM1A (protein phosphatase, Mg2+/Mn2+ dependent 1A)
- PPM1B (protein phosphatase, Mg2+/Mn2+ dependent 1B)
- PRDX1 (peroxiredoxin 1)
- PSMD10 (proteasome 26S subunit, non-ATPase 10)
- PTGS2 (prostaglandin-endoperoxide synthase 2)
- RBCK1 (RANBP2-type and C3HC4-type zinc finger containing 1)
- RHOA (ras homolog family member A)
- SPHK1 (sphingosine kinase 1)
- TLR2 (toll like receptor 2)
- TLR3 (toll like receptor 3)
- TLR4 (toll like receptor 4)
- TLR7 (toll like receptor 7)
- TLR9 (toll like receptor 9)
- TNF (tumor necrosis factor)
- TNFSF14 (TNF superfamily member 14)
- TRIP6 (thyroid hormone receptor interactor 6)
- UACA (uveal autoantigen with coiled-coil domains and ankyrin repeats)

Set: regulation of nf-kappab import into nucleus
Any process that modulates the frequency, rate or extent of the transfer of NF-kappaB, a transcription factor for eukaryotic RNA polymerase II promoters, from the cytoplasm into the nucleus, across the nuclear membrane. (Gene Ontology, GO_0042345)
Link: http://amigo.geneontology.org/amigo/term/GO:0042345
